OTOL1 (Homo sapiens): relations recorded in curated interaction databases

OTOL1 interacts with HNRNPM (IntAct/BioGRID) [PMID 30021884]; MTMR2 (BioGRID) [PMID 28675297].